# PE(20:4(8Z,11Z,14Z,17Z)/20:4(8Z,11Z,14Z,17Z))

Organism: Homo sapiens
Source: Harmonizome dataset HMDB Metabolites of Enzymes
Set type: metabolite
Association: protein-metabolite associations by manual literature curation
Measurement: association by literature curation

Genes (42):
- PLSCR3 (phospholipid scramblase 3)
- PLA2G2F (phospholipase A2 group IIF)
- ATP8B3 (ATPase phospholipid transporting 8B3)
- CEPT1 (choline/ethanolamine phosphotransferase 1)
- ATP8A2 (ATPase phospholipid transporting 8A2)
- PLTP (phospholipid transfer protein)
- SELENOI (selenoprotein I)
- PLA2G5 (phospholipase A2 group V)
- ATP11B (ATPase phospholipid transporting 11B (putative))
- ATP10A (ATPase phospholipid transporting 10A (putative))
- ATP8B1 (ATPase phospholipid transporting 8B1)
- PLA2G4A (phospholipase A2 group IVA)
- PEBP1 (phosphatidylethanolamine binding protein 1)
- ATP10D (ATPase phospholipid transporting 10D (putative))
- PLA2G3 (phospholipase A2 group III)
- PEBP4 (phosphatidylethanolamine binding protein 4)
- PLSCR5 (phospholipid scramblase family member 5)
- PEMT (phosphatidylethanolamine N-methyltransferase)
- PLSCR1 (phospholipid scramblase 1)
- PLA2G10 (phospholipase A2 group X)
- ATP10B (ATPase phospholipid transporting 10B (putative))
- PLA2G2D (phospholipase A2 group IID)
- PISD (phosphatidylserine decarboxylase)
- ATP8A1 (ATPase phospholipid transporting 8A1)
- PLD4 (phospholipase D family member 4)
- PLD2 (phospholipase D2)
- PLA2G4B (phospholipase A2 group IVB)
- ATP8B2 (ATPase phospholipid transporting 8B2)
- PLD3 (phospholipase D family member 3)
- ABHD4 (abhydrolase domain containing 4, N-acyl phospholipase B)
- PLA2G12B (phospholipase A2 group XIIB)
- ATP11C (ATPase phospholipid transporting 11C (ATP11C blood group))
- ATP11A (ATPase phospholipid transporting 11A)
- PLSCR2 (phospholipid scramblase 2)
- PLA2G6 (phospholipase A2 group VI)
- ATP9A (ATPase phospholipid transporting 9A)
- NAPEPLD (N-acyl phosphatidylethanolamine phospholipase D)
- PLSCR4 (phospholipid scramblase 4)
- PLA2G2E (phospholipase A2 group IIE)
- PLA2G1B (phospholipase A2 group IB)
- PLD1 (phospholipase D1)
- ATP8B4 (ATPase phospholipid transporting 8B4 (putative))

Link: http://www.hmdb.ca/metabolites/HMDB09433
